Organism: Homo sapiens
Source: Enrichr library PheWeb 2019
Set type: genes mapped to variants associated with a trait
Resource: http://pheweb.sph.umich.edu/

Genes (24):
- ACACB (acetyl-CoA carboxylase beta)
- ACAT2 (acetyl-CoA acetyltransferase 2)
- HLA-B (major histocompatibility complex, class I, B)
- FAF2 (Fas associated factor family member 2)
- QDPR (quinoid dihydropteridine reductase)
- SOD2 (superoxide dismutase 2)
- SYNE1 (spectrin repeat containing nuclear envelope protein 1)
- SLIT3 (slit guidance ligand 3)
- LRR1 (leucine rich repeat protein 1)
- AGMO (alkylglycerol monooxygenase)
- CPLX2 (complexin 2)
- GRHL2 (grainyhead like transcription factor 2)
- OSBPL5 (oxysterol binding protein like 5)
- NEMF (nuclear export mediator factor)
- SLC25A48 (solute carrier family 25 member 48)
- CACNB2 (calcium voltage-gated channel auxiliary subunit beta 2)
- KLHDC2 (kelch domain containing 2)
- NPAP1 (nuclear pore associated protein 1)
- WTAP (WT1 associated protein)
- CNOT10 (CCR4-NOT transcription complex subunit 10)
- RPS29 (ribosomal protein S29)
- AL627171.1
- SHANK2 (SH3 and multiple ankyrin repeat domains 2)
- ADGRL3 (adhesion G protein-coupled receptor L3)

Gene list: Cardiomyopathy
